CNKSR2 (Homo sapiens): relations recorded in MSigDB transcription factor motif sets

CNKSR2 has its expression controlled by HNF1A; ITGAL; LEF1; MAZ; MYOD1; NRF1; STAT1; TCF3; TFAP2A.